Organism: Saccharomyces cerevisiae S288C
Source: Gene Ontology annotations
Aspect: biological process
Evidence codes: IMP mutant phenotype

Genes annotated directly (1):
- MGM101 (Mgm101p): involved in, IMP (part of mitochondrial DNA repair) PMID:22027892

GO term: mitochondrion DNA recombination
Any DNA recombination that takes place in mitochondrion.
Identifier: GO:1905951
Synonyms: DNA recombination in mitochondria
Parent terms: is a DNA recombination; is a mitochondrial DNA metabolic process
